# small vegetative cell

Organism: Schizosaccharomyces pombe
Source: PomBase single-locus phenotype annotations

A cell morphology phenotype in which a vegetative cell has an abnormally low volume.

Genes whose perturbation gives this phenotype (1):
- tco89 (TORC1 subunit Tco89): tco89delta (deletion, microscopy) PMID:28281664

Further genes annotated to more specific terms (113):
git5, its8, act1, cyr1, plb1, ace2, pyp3, tor2, rrp1402, rna14, pka1, fkh2, git3, rnc1, sen54, cpc2, cdc2, mcs4, pab2, alp41, mei4, dml1, tti1, rpr2, cdr2,
tad2, zfs1, wat1, SPOM_SPBC409.08, nud3, rad24, efm2, SPOM_SPCC18.17C, par1, mis3, pyp1, tsc2, nif1, gpt1, cka1, lkh1, ypa2, pop4, rgf3, vrg4, cab4, wis1, pab1, sen34, mip1,
gyp3, cdc25, cig1, cbf11, cbf12, git1, ypt5, srk1, plo1, sak1, sck2, ssp1, pop7, shk1, arh1, pmo25, int6, mob2, sol1, pyp2, wee1, nup211, snf5, rad3, skb1,
ppk18, rax2, mas5, pol1, hsp9, pop5, git7, ski3, rho1, pos1, cig2, grx4, atf1, hhp2, gpa2, lac1, SPOM_SPNCRNA.819, tad3, sty1, hsp90, loz1, snf22, pop23, prp2, trm7,
asa1, SPOM_SPNCRNA.989, SPOM_SPAC27E2.03C, gls1, ptc3, pom1, ppa2, pck2, mak1, sgf73, smb1, clp1, cdr1

Identifier: FYPO:0000645
Synonyms: decreased vegetative cell size; reduced vegetative cell size
Parent terms: is a small cell; is a abnormal vegetative cell morphology
Child terms with annotated genes: viable small vegetative cell (84); inviable small vegetative cell (32); inviable after spore germination, single cell division, small cell (1); inviable after spore germination, single or double cell division, small cell (1); small mononucleate vegetative cell (1)
